mitochondrion transport along microtubule
Homo sapiens, Harmonizome dataset GO Biological Process Annotations 2025

The directed movement of a mitochondrion along a microtubule, mediated by motor proteins. (Gene Ontology, GO_0047497)

Link: http://amigo.geneontology.org/amigo/term/GO:0047497
Set type: biological process
Association: gene-biological process associations from curated gene annotations
Measurement: association by literature curation

Genes (17):
- HDAC6 (histone deacetylase 6)
- HIF1A (hypoxia inducible factor 1 subunit alpha)
- HSBP1 (heat shock factor binding protein 1)
- KIF1B (kinesin family member 1B)
- KIFBP (kinesin family binding protein)
- LRPPRC (leucine rich pentatricopeptide repeat containing)
- MAP1S (microtubule associated protein 1S)
- MAPT (microtubule associated protein tau)
- MED12 (mediator complex subunit 12)
- MGARP (mitochondria localized glutamic acid rich protein)
- NEFL (neurofilament light chain)
- RHOT1 (ras homolog family member T1)
- RHOT2 (ras homolog family member T2)
- SPAST (spastin)
- SYBU (syntabulin)
- UBB (ubiquitin B)
- UXT (ubiquitously expressed prefoldin like chaperone)
